Negative Regulation of Intracellular Protein Transport (GO:0090317)
Homo sapiens, Enrichr library GO Biological Process 2026

Set type: genes annotated to a Gene Ontology biological process
Resource: http://www.geneontology.org/

Genes (18):
- NFKBIA (NFKB inhibitor alpha)
- CHP1 (calcineurin like EF-hand protein 1)
- RAB23 (RAB23, member RAS oncogene family)
- UFM1 (ubiquitin fold modifier 1)
- ALDH7A1 (aldehyde dehydrogenase 7 family member A1)
- SUFU (SUFU negative regulator of hedgehog signaling)
- CABP1 (calcium binding protein 1)
- YWHAE (tyrosine 3-monooxygenase/tryptophan 5-monooxygenase activation protein epsilon)
- SP100 (SP100 nuclear body protein)
- FAM76B (family with sequence similarity 76 member B)
- PARK7 (Parkinsonism associated deglycase)
- SIRT6 (sirtuin 6)
- MDFIC (MyoD family inhibitor domain containing)
- BARD1 (BRCA1 associated RING domain 1)
- SUMO1 (small ubiquitin like modifier 1)
- YWHAB (tyrosine 3-monooxygenase/tryptophan 5-monooxygenase activation protein beta)
- RANGAP1 (Ran GTPase activating protein 1)
- APOD (apolipoprotein D)
